CHEMBL213207
Homo sapiens, DSigDB

Evidence: kinase inhibitor profiling, Roche panel

Targets (3):
- CDC7 (cell division cycle 7): Ki 7.94328 nM
- CDK2 (cyclin dependent kinase 2): Ki 3.98107 nM
- ROCK2 (Rho associated coiled-coil containing protein kinase 2): Ki 6.30957 nM
